CML-T1
Homo sapiens, Harmonizome dataset Sanger Dependency Map Cancer Cell Line Proteomics

cell line derived from Chronic Myelogenous Leukemia Tumour (Cell Model Passports, SIDM00958)

Link: https://cellmodelpassports.sanger.ac.uk/passports/SIDM00958
Set type: cell line
Association: gene-cell line associations by differential expression of genes across cell lines
Measurement: protein expression by mass spectrometry

Higher abundance (99):
- GATAD2A (GATA zinc finger domain containing 2A)
- CDC42 (cell division cycle 42)
- TLE3 (TLE family member 3, transcriptional corepressor)
- RPA2 (replication protein A2)
- ARHGDIB (Rho GDP dissociation inhibitor beta)
- GSN (gelsolin)
- RAC2 (Rac family small GTPase 2)
- CD5 (CD5 molecule)
- TMSB4X (thymosin beta 4 X-linked)
- PTP4A2 (protein tyrosine phosphatase 4A2)
- TMSB10 (thymosin beta 10)
- BTBD8 (BTB domain containing 8)
- NUDT1 (nudix hydrolase 1)
- PPIL3 (peptidylprolyl isomerase like 3)
- RANGRF (RAN guanine nucleotide release factor)
- ANKS1B (ankyrin repeat and sterile alpha motif domain containing 1B)
- SLC20A2 (solute carrier family 20 member 2)
- IRAK1 (interleukin 1 receptor associated kinase 1)
- CHD4 (chromodomain helicase DNA binding protein 4)
- CCS (copper chaperone for superoxide dismutase)
- ARHGAP30 (Rho GTPase activating protein 30)
- GRAP2 (GRB2 related adaptor protein 2)
- YBEY (ybeY metalloendoribonuclease)
- GTF3C5 (general transcription factor IIIC subunit 5)
- LRP1 (LDL receptor related protein 1)
- PGK1 (phosphoglycerate kinase 1)
- PTP4A1 (protein tyrosine phosphatase 4A1)
- SMC5 (structural maintenance of chromosomes 5)
- MAP1A (microtubule associated protein 1A)
- LCK (LCK proto-oncogene, Src family tyrosine kinase)
- CASP7 (caspase 7)
- HDAC1 (histone deacetylase 1)
- DGKA (diacylglycerol kinase alpha)
- ZSWIM8 (zinc finger SWIM-type containing 8)
- RPA1 (replication protein A1)
- S100A4 (S100 calcium binding protein A4)
- ADD1 (adducin 1)
- CBLB (Cbl proto-oncogene B)
- MED18 (mediator complex subunit 18)
- NCOA5 (nuclear receptor coactivator 5)
- KDM4B (lysine demethylase 4B)
- RBBP4 (RB binding protein 4, chromatin remodeling factor)
- CASP3 (caspase 3)
- POLG (DNA polymerase gamma, catalytic subunit)
- RASSF5 (Ras association domain family member 5)
- CENPP (centromere protein P)
- NME4 (NME/NM23 nucleoside diphosphate kinase 4)
- APIP (APAF1 interacting protein)
- RHOA (ras homolog family member A)
- CORO1A (coronin 1A)
- FRG1 (FSHD region gene 1)
- TES (testin LIM domain protein)
- ZC3HAV1 (zinc finger CCCH-type containing, antiviral 1)
- ZNF292 (zinc finger protein 292)
- SNCG (synuclein gamma)
- UHRF2 (ubiquitin like with PHD and ring finger domains 2)
- SULF2 (sulfatase 2)
- LSM4 (LSM4 homolog, U6 small nuclear RNA and mRNA degradation associated)
- LAMA5 (laminin subunit alpha 5)
- SLFN5 (schlafen family member 5)
- HSP90AB3P (heat shock protein 90 alpha family class B member 3, pseudogene)
- TTC5 (tetratricopeptide repeat domain 5)
- NHERF1 (NHERF family PDZ scaffold protein 1)
- TIA1 (TIA1 cytotoxic granule associated RNA binding protein)
- DHX29 (DExH-box helicase 29)
- COL3A1 (collagen type III alpha 1 chain)
- NIBAN2 (niban apoptosis regulator 2)
- ASF1A (anti-silencing function 1A histone chaperone)
- DCK (deoxycytidine kinase)
- BCL11B (BCL11 transcription factor B)
- CASP6 (caspase 6)
- SSBP3 (single stranded DNA binding protein 3)
- ARL4C (ARF like GTPase 4C)
- BIN2 (bridging integrator 2)
- FAM107B (family with sequence similarity 107 member B)
- LIMD2 (LIM domain containing 2)
- CASC3 (CASC3 exon junction complex subunit)
- GLRX (glutaredoxin)
- INTS6 (integrator complex subunit 6)
- ARHGAP15 (Rho GTPase activating protein 15)
- GINS3 (GINS complex subunit 3)
- GALT (galactose-1-phosphate uridylyltransferase)
- GNB1L (G protein subunit beta 1 like)
- POLR2M (RNA polymerase II subunit M)
- BDH2 (3-hydroxybutyrate dehydrogenase 2)
- TWF2 (twinfilin actin binding protein 2)
- ABAT (4-aminobutyrate aminotransferase)
- ADD3 (adducin 3)
- UGP2 (UDP-glucose pyrophosphorylase 2)
- SMARCC1 (SWI/SNF related BAF chromatin remodeling complex subunit C1)
- HYPK (huntingtin interacting protein K)
- ADA (adenosine deaminase)
- PRMT2IP (PRMT2 interacting protein)
- SH3BGRL3 (SH3 domain binding glutamate rich protein like 3)
- GID8 (GID complex subunit 8 homolog)
- ANLN (anillin, actin binding protein)
- UBE2A (ubiquitin conjugating enzyme E2 A)
- LPIN1 (lipin 1)
- NOSIP (nitric oxide synthase interacting protein)

Lower abundance (99):
A2M ABT1 ACAD8 ACAT1 ACBD5 ACSF2 ADAM9 ADGRL2 ALDH1B1 ALDH3A2 ALDH4A1 APOOL ARL1 BAIAP2 BRIX1 CAMK2D CANX CDK9 CEBPZ CHMP3 CLPX CNOT8 COPS7A COX8A CTBP2
CXXC5 DDX56 DHODH DNTTIP1 ECI1 ENDOD1 EPN1 ERCC6 FLOT1 FLOT2 GCFC2 GDE1 GSTM3 IKBIP IL4I1 IMP4 INTS3 ISCA1 MANBAL MDN1 MECR MGA MKKS MRPL16 MRPL2
MTND2P3 MTOR NFS1 NLN NMD3 NOL10 NOL11 PAM16 PLBD2 PMPCA PPAN PRKAR2A PRKDC PTPRJ RAB23 RBM7 RPL7L1 RRP12 RRP7A RSL24D1 SATB2 SCAMP2 SCARB2 SCFD1 SDCBP
SEC24B SIRT5 SKP2 SLC25A12 SLC34A2 SNCA STX18 STX5 SYAP1 TAF9 TFB1M TFCP2 TIMM23 TM9SF4 TMEM165 TOR1AIP2 TP53BP1 TRIP4 TXNDC5 VAC14 VIL1 VPS13C VPS16 ZW10
